# PMC2891025__F6

Organism: Homo sapiens
Source: Harmonizome dataset PFOCR Pathway Figure Associations 2023
Set type: pathway

Deep mRNA Sequencing for In Vivo Functional Analysis of Cardiac Transcriptional Regulators: Application to GAq (Pathway Figure Optical Character Recognition, )

Genes (22):
- NPPA (natriuretic peptide A)
- CKAP4 (cytoskeleton associated protein 4)
- ACTA1 (actin alpha 1, skeletal muscle)
- ABRA (actin binding Rho activating protein)
- CORO2B (coronin 2B)
- BTG2 (BTG anti-proliferation factor 2)
- LAMB2 (laminin subunit beta 2)
- MEF2C (myocyte enhancer factor 2C)
- VCL (vinculin)
- RCAN1 (regulator of calcineurin 1)
- COL15A1 (collagen type XV alpha 1 chain)
- E2F1 (E2F transcription factor 1)
- ENAH (ENAH actin regulator)
- HSPB6 (heat shock protein family B (small) member 6)
- PRMT2 (protein arginine methyltransferase 2)
- MYOM2 (myomesin 2)
- CASQ2 (calsequestrin 2)
- NPPB (natriuretic peptide B)
- ANKRD1 (ankyrin repeat domain 1)
- ITGA9 (integrin subunit alpha 9)
- NFATC2 (nuclear factor of activated T cells 2)
- EGFR (epidermal growth factor receptor)

Study: PMC2891025
Link: https://pfocr.wikipathways.org/figures/PMC2891025__F6.html
